Transcription factor: PEG3 (paternally expressed 3)
Species: Homo sapiens
Database: ChEA3 tissue library, cervix
Content: genes co-expressed with the factor in samples of this tissue

Co-expressed genes (300):
STON1-GTF2A1L, PTPRD, KCNMA1, TMEM200C, TMEM26, ADGRL3, ARHGEF25, PGM5, SYT9, MRGPRF, RASGRF2, PABPC5, SHC3, LAMA2, SEMA5A, TRO, CCDC85A, ZFTA, KCNJ8, CACNA1C, RP11-815J4.6, TMEM98, RUNX1T1, TSPAN11, CYP2U1,
PODN, DAAM2, TMEM132B, LRRC32, GOLGA8VP, LDB2, NXF4, ADCY4, DPT, IRAG1, FOXN3, RP11-566K19.5, PPFIA2, SLC1A7, XYLT1, SCN2A, FAM228A, IRS4, KALRN, RP11-632K20.2, AC010091.1, THSD7A, SCN3A, DDIT4L, ZNF32,
DCHS1, RAI2, RP11-248C1.3, GOLM2, AF001550.9, SSPN, CACNA1H, KLF17P2, LARGE1, CCDC80, HSD17B6, PRKG1, AMD1P1, SERTM2, NEFL, CBR3, IQSEC3, ABCB4, APBA1, ZNF423, SMO, BAALC, RP11-611L7.2, MTURN, TRIL,
HOXA9, HOXA10, IDS, GDF7, GASK1B, TTLL1, ERMAP, LARP6, RP11-136C24.3, RNASE4, SFRP4, APOD, CHL1, TUBA1A, ASXL3, TBC1D2B, STARD13, CLVS2, CCDC181, ARMH4, BDKRB2, ERICH2, CPO, JAZF1, PLXNA4,
PGR, TRHDE, SLC24A3, LGR5, PRICKLE2, SPON1, ZFP90, ATE1OSP, SBSN, RP11-903H12.5, TMEM229A, FREM1, FGF10, LMOD1, FAM90A26, ANKRD35, ZNF300P1, SCN9A, PIP4P2, C1QTNF7, MOCS1, IGSF22, SNRPCP3, ACTG2, ZCCHC18,
ZCCHC12, CLSTN2, AC240274.1, ALDOB, GASK1A, RP11-748H22.1, NCAM1, OR2A9P, OR10AB1P, CD27, DES, ARSL, PABPC1P4, ENPP7P5, GLUD2, RPL23AP49, ZRANB1, CILP, SALL2, SEMA6A, ST6GALNAC6, OR2C3, RP11-89K11.1, WFIKKN2, ZNF275,
RIMBP2, DIRC3, ENPP7P10, CLEC3B, FXYD6, MRPS6, FER1L6, ZNF404, TTC3P1, YTHDF3, IQUB, ZNF135, ZNF322, KIZ, ACTA2, TNNI3K, SLC5A9, STARD5, SCN8A, TEX26, EVX1, BBOF1, UBE2Q2, TGFB3, PCBP3,
VSTM4, DPYS, RP6-24A23.6, AC010547.9, ATOSA, PTCHD3P1, PPP1R2P4, SLIT3, RP11-301M17.1, VASH1, RP11-266K4.1, PPIEL, SLC18A2, NRP1, ZNF137P, TMEM260, UPP2, ARMCX4, IL17B, HAND2, SEC16B, HSD3BP5, LINC02881, ITGA9, FIGNL2,
REP15, SLC30A5, ERLEC1P1, ADH1A, FGF14, PI16, GLYATL1P2, SMIM10L2B, RP11-494K3.2, KDR, ITGBL1, PLAC9, THBS4, TPBGL, HSD3B1, ADAMTS19, TRPC5OS, SELENON, OAZ2, C3orf80, OS9, ACSM5, HTR2A, TRIM26BP, CA3,
NTF3, AC108938.5, WEE2, GRM5, LAMP5, TSPEAR, ETNK2, TPTE2P1, CAPN3, DIP2C, C5orf67, KRTAP5-11, NBPF7P, ACSM1, VEPH1, FAM90A24, MYL9, TRIOBP, KIF28P, NCK2, RASA4DP, HSD3BP4, PRLR, H3-7, CDX1,
DEFB109D, GPAA1P1, CFTR, OR5BA1P, GUCY2C, RP11-182J1.14, RP11-522B15.6, ZNF512, RP11-848P1.9, RP11-307N16.6, RP11-211N8.3, UBE2Q2P16, PGBD4P3, RP13-228J13.10, LEFTY2, ERICH6, OR7E101P, GS1-259H13.13, AC055876.1, ABHD16A, CTB-16J4.1, FAM90A2P, SMIM10L2A, ZNF729, CDR1,
RP11-795F19.5, RP11-119J18.1, SCAMP1, MIPEPP3, RP11-294C11.11, RP11-119D9.4, TET1, RP11-73B2.6, HMGN2P15, RP3-393P12.1, OR2A1, AC018804.6, FMO2, RAB44, TBC1D14, PKHD1L1, TRPV2, CYP2G1P, TPTE2P5, ALX3, TDH, SERGEF, TPTE2, RP11-100G15.10, ADH1C
